Organism: Homo sapiens
Source: DGIdb

Targets (11):
- HDAC6 (histone deacetylase 6): TTD
- HDAC10 (histone deacetylase 10): TTD
- HDAC7 (histone deacetylase 7): TTD
- HDAC2 (histone deacetylase 2): TTD
- HDAC8 (histone deacetylase 8): TTD
- HDAC3 (histone deacetylase 3): TTD
- HDAC9 (histone deacetylase 9): TTD
- HDAC5 (histone deacetylase 5): TTD
- HDAC4 (histone deacetylase 4): TTD
- HDAC1 (histone deacetylase 1): TTD
- HDAC11 (histone deacetylase 11): TTD

Compound: PMID29671355-Compound-43
